Intellectual disability (part 4 of 6)
Homo sapiens, Human Phenotype Ontology gene annotations

The term intellectual disability or intellectual developmental disorder is used to describe significantly sub-average intellectual and adaptive functioning based on clinical assessment and as measured by individually administered, appropriately normed, standardized and validated tests of intellectual functioning and adaptive behavior, with onset during the developmental period from infancy through adolescence.

Identifier: HP:0001249
Synonyms: Mental deficiency; Mental retardation; Mental retardation, nonspecific; Mental-retardation; Nonprogressive intellectual disability; Nonprogressive mental retardation
Parent terms: is a Abnormality of mental function; is a Neurodevelopmental abnormality
Child terms with annotated genes: Mild intellectual disability (409); Profound intellectual disability (117); Moderate intellectual disability (213); Borderline intellectual disability (31); Severe intellectual disability (414)
Further genes annotated only to more specific terms: 374

Genes with this phenotype in their diseases, continued:
- CDC45: Ear-patella-short stature syndrome (ORPHA:2554, occasional)
- WDR62: microcephaly 2, primary, autosomal recessive, with or without cortical malformations (OMIM:604317, 29/29)
- RNU4-2: neurodevelopmental disorder with hypotonia, brain anomalies, distinctive facies, and absent language (OMIM:620851, 48/48)
- DHCR24: Desmosterolosis (ORPHA:35107, very frequent)
- PEX1: Deafness-enamel hypoplasia-nail defects syndrome (ORPHA:3220, very frequent); peroxisome biogenesis disorder 1A (Zellweger) (OMIM:214100)
- AP4M1: hereditary spastic paraplegia 50 (OMIM:612936)
- MTR: methylcobalamin deficiency type cblG (OMIM:250940)
- LZTFL1: Bardet-Biedl syndrome 17 (OMIM:615994, 2/2); Bardet-Biedl syndrome (ORPHA:110, occasional)
- GJB4: Erythrokeratodermia variabilis (ORPHA:317, occasional)
- MOCS3: Molybdenum cofactor deficiency, type B2 (OMIM:621373, 1/1)
- GTF2I: Williams syndrome (ORPHA:904, very frequent)
- TBL2: Williams syndrome (ORPHA:904, very frequent)
- SRD5A3: SRD5A3-CDG (ORPHA:324737, very frequent); SRD5A3-congenital disorder of glycosylation (OMIM:612379, 7/7)
- DNAJB4: congenital myopathy 21 with early respiratory failure (OMIM:620326, 1/5)
- OPA1: Behr syndrome (OMIM:210000)
- ARFGEF2: periventricular heterotopia with microcephaly, autosomal recessive (OMIM:608097)
- DPYD: dihydropyrimidine dehydrogenase deficiency (OMIM:274270, 10/22); 1p21.3 microdeletion syndrome (ORPHA:293948, very frequent)
- TCEAL1: neurodevelopmental disorder with gait disturbance, dysmorphic facies, and behavioral abnormalities, X-linked (OMIM:301094, 7/7)
- HNRNPU: developmental and epileptic encephalopathy, 54 (OMIM:617391, 1/1)
- LMAN2L: intellectual developmental disorder, autosomal dominant 69 (OMIM:617863, 3/4)
- PQBP1: Renpenning syndrome (OMIM:309500); Hamel cerebro-palato-cardiac syndrome (ORPHA:93946, very frequent); X-linked intellectual disability, Golabi-Ito-Hall type (ORPHA:93947, very frequent)
- DHX30: neurodevelopmental disorder with severe motor impairment and absent language (OMIM:617804, 12/12)
- SOS1: Noonan syndrome 4 (OMIM:610733, 6/40); Noonan syndrome (ORPHA:648, occasional)
- PHF8: intellectual developmental disorder, X-linked, syndromic, Siderius type (OMIM:300263, 1/1)
- CHP1: spastic ataxia 9, autosomal recessive (OMIM:618438, 2/2)
- KDM6A: Kabuki syndrome (ORPHA:2322, very frequent); Kabuki syndrome 2 (OMIM:300867, 5/5); Kabuki syndrome 1 (OMIM:147920, 95/97)
- FZD2: Autosomal dominant Robinow syndrome (ORPHA:3107, occasional)
- IFNG (interferon gamma): Tuberous sclerosis complex (ORPHA:805, frequent); tuberous sclerosis 2 (OMIM:613254, 72/97)
- EVC: Ellis-Van Creveld syndrome (ORPHA:289, occasional); Ellis-van Creveld syndrome (OMIM:225500, occasional)
- SPTBN1: developmental delay, impaired speech, and behavioral abnormalities (OMIM:619475, 21/24)
- COLEC10: 3MC syndrome 3 (OMIM:248340); 3MC syndrome (ORPHA:293843, frequent)
- SIM1: SIM1-related Prader-Willi-like syndrome (ORPHA:398079, frequent)
- HELLS: immunodeficiency-centromeric instability-facial anomalies syndrome 4 (OMIM:616911, 3/4); ICF syndrome (ORPHA:2268, frequent)
- YY1: Gabriele de Vries syndrome (OMIM:617557, 9/9)
- SETD2 (SET domain containing 2, histone lysine methyltransferase): autosomal dominant intellectual developmental disorder 70 (OMIM:620157, 3/3); Rabin-Pappas syndrome (OMIM:620155, 12/12); Luscan-Lumish syndrome (OMIM:616831)
- KCNC3: spinocerebellar ataxia type 13 (OMIM:605259)
- MED16: Guillouet-Gordon syndrome (OMIM:621220, 1/1)
- TRPM3: neurodevelopmental disorder with hypotonia, dysmorphic facies, and skeletal anomalies, with or without seizures (OMIM:620224, 7/7)
- PTRHD1: neurodevelopmental disorder with early-onset parkinsonism and behavioral abnormalities (OMIM:620747, 4/4)
- ARVCF: 22q11.2 deletion syndrome (ORPHA:567, occasional)
- MICAL1: Epilepsy with auditory features (ORPHA:101046)
- PDZD8: intellectual developmental disorder with autism and dysmorphic facies (OMIM:620021, 4/4)
- PDGFRB: skeletal overgrowth-craniofacial dysmorphism-hyperelastic skin-white matter lesions syndrome (OMIM:616592, 1/2)
- RHOBTB2: Early infantile developmental and epileptic encephalopathy (ORPHA:1934, very frequent); Alternating hemiplegia of childhood (ORPHA:2131, frequent); developmental and epileptic encephalopathy, 64 (OMIM:618004, 10/10)
- SMCHD1: arhinia, choanal atresia, and microphthalmia (OMIM:603457, 9/40)
- DLL4: Adams-Oliver syndrome (ORPHA:974, occasional)
- MAT1A: methionine adenosyltransferase deficiency (OMIM:250850, occasional)
- ATP6AP2: intellectual developmental disorder, X-linked, syndromic, Hedera type (OMIM:300423, 2/2); X-linked intellectual disability, Hedera type (ORPHA:93952, very frequent)
- RIPPLY2: Autosomal recessive spondylocostal dysostosis (ORPHA:2311, occasional)
- KIF1A: neuropathy, hereditary sensory, type 2C (OMIM:614213, 1/8); intellectual disability, autosomal dominant 9 (OMIM:614255, 15/15)
- PPOX: variegate porphyria, childhood-onset (OMIM:620483, 1/1)
- ZNF699: DEGCAGS syndrome (OMIM:619488, 6/13)
- TGFBR2: Loeys-Dietz syndrome 2 (OMIM:610168, 2/10)
- MRAS (muscle RAS oncogene homolog): Noonan syndrome (ORPHA:648, occasional)
- STT3B: STT3B-CDG (ORPHA:370924, obligate); STT3B-congenital disorder of glycosylation (OMIM:615597, 1/1)
- UNC13A (unc-13 homolog A): neurodevelopmental disorder with speech delay, movement abnormalities, and seizures (OMIM:621456, 1/1)
- GLI3: Pallister-Hall syndrome (ORPHA:672, very rare); Pallister-Hall syndrome (OMIM:146510, 3/14)
- DDB2 (damage specific DNA binding protein 2): Xeroderma pigmentosum (ORPHA:910, very frequent)
- NALCN: Congenital limbs-face contractures-hypotonia-developmental delay syndrome (ORPHA:562528, frequent)
- LAMP2: Danon disease (ORPHA:34587, frequent); Danon disease (OMIM:300257, 8/10)
- BRF1: cerebellar-facial-dental syndrome (OMIM:616202, 6/6)
- FBXO22: Tayoun-Maawali syndrome (OMIM:621184, 7/14)
- ORC6: Ear-patella-short stature syndrome (ORPHA:2554, occasional)
- PPP3CA (protein phosphatase 3 catalytic subunit alpha): Non-specific early-onset epileptic encephalopathy (ORPHA:442835, frequent); arthrogryposis, cleft palate, craniosynostosis, and impaired intellectual development (OMIM:618265, 2/2); developmental and epileptic encephalopathy 91 (OMIM:617711, 6/6)
- MCOLN1: Mucolipidosis type IV (ORPHA:578, very frequent); mucolipidosis type IV (OMIM:252650)
- MSL2: Karayol-Borroto-Haghshenas neurodevelopmental syndrome (OMIM:620985, 14/16)
- CRIPTO: Septopreoptic holoprosencephaly (ORPHA:280195, frequent); Semilobar holoprosencephaly (ORPHA:220386, frequent); Microform holoprosencephaly (ORPHA:280200, frequent); 3 more
- SNAI2: Piebaldism (ORPHA:2884, occasional)
- WDR4 (WDR4 tRNA N7-guanosine methyltransferase non-catalytic subunit): Galloway-Mowat syndrome 6 (OMIM:618347, 5/5)
- DNM1: Lennox-Gastaut syndrome (ORPHA:2382, very frequent); Non-specific early-onset epileptic encephalopathy (ORPHA:442835, frequent); developmental and epileptic encephalopathy, 31A (OMIM:616346, 5/5)
- EEF1A2: Non-specific early-onset epileptic encephalopathy (ORPHA:442835, frequent)
- MAF: Ayme-Gripp syndrome (OMIM:601088, 15/15); Aymé-Gripp syndrome (ORPHA:1272, very frequent)
- NHP2: dyskeratosis congenita, autosomal recessive 1 (OMIM:224230); dyskeratosis congenita, autosomal recessive 2 (OMIM:613987, 1/2)
- SCN2A: Early infantile developmental and epileptic encephalopathy (ORPHA:1934, very frequent); Alternating hemiplegia of childhood (ORPHA:2131, frequent)
- PEX6: Deafness-enamel hypoplasia-nail defects syndrome (ORPHA:3220, very frequent); peroxisome biogenesis disorder 4B (OMIM:614863)
- YY1AP1 (YY1 associated protein 1): grange syndrome (OMIM:602531)
- AASS (aminoadipate-semialdehyde synthase): Hyperlysinemia (ORPHA:2203, frequent)
- CLN3: neuronal ceroid lipofuscinosis 3 (OMIM:204200)
- CDK8: intellectual developmental disorder with hypotonia and behavioral abnormalities (OMIM:618748, 11/11)
- ALDH5A1: Succinic semialdehyde dehydrogenase deficiency (ORPHA:22, very frequent); succinic semialdehyde dehydrogenase deficiency (OMIM:271980, 47/62)
- SYNE1 (spectrin repeat containing nuclear envelope protein 1): Autosomal recessive myogenic arthrogryposis multiplex congenita (ORPHA:319332, occasional); Autosomal recessive ataxia, Beauce type (ORPHA:88644, occasional); Autosomal dominant Emery-Dreifuss muscular dystrophy (ORPHA:98853)
- NR4A2: Developmental delay-language impairment-dopa responsive dystonia-parkinsonism syndrome due to 2q24 microdeletion (ORPHA:1617, very frequent); Autosomal dominant dopa-responsive dystonia (ORPHA:98808)
- PDX1: Isolated permanent neonatal diabetes mellitus (ORPHA:99885, frequent)
- SUMF1: Multiple sulfatase deficiency (ORPHA:585, very frequent); mucosulfatidosis (OMIM:272200)
- UBR1: Johanson-Blizzard syndrome (ORPHA:2315, frequent); Johanson-Blizzard syndrome (OMIM:243800)
- CSGALNACT1: Desbuquois syndrome (ORPHA:1425, very frequent)
- XPA: Xeroderma pigmentosum (ORPHA:910, very frequent); xeroderma pigmentosum group A (OMIM:278700)
- COG2 (component of oligomeric golgi complex 2): COG2-CDG (ORPHA:435934, frequent)
- KIFBP: Goldberg-Shprintzen syndrome (OMIM:609460, 5/5); Goldberg-Shprintzen megacolon syndrome (ORPHA:66629, very frequent)
- MSL3: Basilicata-Akhtar syndrome (OMIM:301032, 12/12)
- SGSM3: autosomal recessive intellectual developmental disorder 84 (OMIM:620401, 4/5)
- FBXW7: developmental delay, hypotonia, and impaired language (OMIM:620012, 30/35)
- EZH2: Weaver syndrome (OMIM:277590); Weaver syndrome (ORPHA:3447, very frequent)
- DDX11: Warsaw breakage syndrome (OMIM:613398)
- RBMX: intellectual developmental disorder, X-linked, syndromic, Gustavson type (OMIM:309555)
- PIGL: CHIME syndrome (OMIM:280000, 8/8); Hyperphosphatasia-intellectual disability syndrome (ORPHA:247262, frequent); CHIME syndrome (ORPHA:3474, very frequent)
- ACTG1: Baraitser-winter syndrome 2 (OMIM:614583, 5/5); Baraitser-Winter cerebrofrontofacial syndrome (ORPHA:2995, very frequent)
- LIG4: LIG4 syndrome (ORPHA:99812, frequent)
- AMMECR1: midface hypoplasia, hearing impairment, elliptocytosis, and nephrocalcinosis (OMIM:300990)
- TRPS1: Trichorhinophalangeal syndrome type 2 (ORPHA:502, frequent)
- PRODH: hyperprolinemia type 1 (OMIM:239500, 20/20)
- KATNB1: Lissencephaly syndrome, Norman-Roberts type (ORPHA:89844, very frequent)
- GABRB3: Lennox-Gastaut syndrome (ORPHA:2382, very frequent); Childhood absence epilepsy (ORPHA:64280, occasional); developmental and epileptic encephalopathy, 43 (OMIM:617113)
- B4GALNT1: Autosomal recessive spastic paraplegia type 26 (ORPHA:101006, frequent)
- CANT1: Desbuquois syndrome (ORPHA:1425, very frequent); Desbuquois dysplasia 1 (OMIM:251450, 3/4)
- MC2R: Familial glucocorticoid deficiency (ORPHA:361, very rare)
- BRD4: Cornelia de Lange syndrome 6 (OMIM:620568, 7/8); Cornelia de Lange syndrome (ORPHA:199, very frequent)
- ARSI: Autosomal recessive spastic paraplegia type 66 (ORPHA:401815, frequent)
- TRIM32: Bardet-Biedl syndrome (ORPHA:110, occasional)
- RAI1: Smith-Magenis syndrome (ORPHA:819, very frequent); Smith-Magenis syndrome (OMIM:182290, 2/2)
- PRORP: combined oxidative phosphorylation deficiency 54 (OMIM:619737, 3/8)
- FTCD: formiminoglutamic aciduria (OMIM:229100)
- MT-TN: mitochondrial complex IV deficiency, nuclear type 1 (OMIM:220110)
- FLI1: Paris-Trousseau thrombocytopenia (ORPHA:851, frequent); Jacobsen syndrome (ORPHA:2308, very frequent)
- PDE6D: Orofaciodigital syndrome type 6 (ORPHA:2754, frequent); Isolated Joubert syndrome (ORPHA:475, very frequent)
- SCAF4: Fliedner-Zweier syndrome (OMIM:620511, 2/2)
- MIR17HG: Feingold syndrome type 2 (ORPHA:391646, very frequent)
- RRM2B: Mitochondrial neurogastrointestinal encephalomyopathy (ORPHA:298, occasional); mitochondrial DNA depletion syndrome 8a (OMIM:612075)
- CACNA1H: Childhood absence epilepsy (ORPHA:64280, occasional)
- SCN8A: Myoclonic epilepsy of infancy (ORPHA:86909, occasional); cognitive impairment with or without cerebellar ataxia (OMIM:614306, 1/1); Non-specific early-onset epileptic encephalopathy (ORPHA:442835, frequent); 1 more
- ASXL2: Shashi-Pena syndrome (OMIM:617190)
- JRK: Juvenile myoclonic epilepsy (ORPHA:307); Childhood absence epilepsy (ORPHA:64280, occasional)
- PHF6: Borjeson-Forssman-Lehmann syndrome (ORPHA:127, very frequent)
- GALK1: Galactokinase deficiency (ORPHA:79237, occasional)
- PODXL: Atypical juvenile parkinsonism (ORPHA:391411, frequent)
- H4C3: Tessadori-van Haaften neurodevelopmental syndrome 1 (OMIM:619758, 2/2)
- MAD2L2: Fanconi anemia (ORPHA:84, frequent)
- CAMK2A: intellectual developmental disorder, autosomal dominant 53 (OMIM:617798, 14/14)
- METTL23: intellectual developmental disorder, autosomal recessive 44 (OMIM:615942, 3/3)
- RBM10: TARP syndrome (ORPHA:2886, frequent)
- RUBCN: Autosomal recessive cerebellar ataxia-epilepsy-intellectual disability syndrome due to RUBCN deficiency (ORPHA:404499, frequent); autosomal recessive spinocerebellar ataxia 15 (OMIM:615705, 2/2)
- FKTN: Congenital muscular dystrophy without intellectual disability (ORPHA:370980); muscular dystrophy-dystroglycanopathy (congenital with brain and eye anomalies), type A, 4 (OMIM:253800); Walker-Warburg syndrome (ORPHA:899, very frequent)
- WDR11 (WD repeat domain 11): Pituitary stalk interruption syndrome (ORPHA:95496, occasional)
- TECR: intellectual developmental disorder, autosomal recessive 14 (OMIM:614020, 4/4)
- B4GAT1: Walker-Warburg syndrome (ORPHA:899, very frequent)
- FRAS1 (Fraser extracellular matrix complex subunit 1): Fraser syndrome 1 (OMIM:219000); Fraser syndrome (ORPHA:2052, occasional)
- MAN1B1 (mannosidase alpha class 1B member 1): Rafiq syndrome (OMIM:614202, 16/16); MAN1B1-CDG (ORPHA:397941, very frequent)
- MID2: intellectual developmental disorder, X-linked 101 (OMIM:300928, 6/6)
- KIF4A: intellectual developmental disorder, X-linked 100 (OMIM:300923, 5/5)
- SECISBP2: Short stature-delayed bone age due to thyroid hormone metabolism deficiency (ORPHA:171706, occasional)
- ATR: Seckel syndrome (ORPHA:808, very frequent); Seckel syndrome 1 (OMIM:210600)
- NSUN6: intellectual developmental disorder, autosomal recessive 82 (OMIM:620779, 3/3)
- FBXO7 (F-box protein 7): parkinsonian-pyramidal syndrome (OMIM:260300, 2/2)
- KCNA4: microcephaly, cataracts, impaired intellectual development, and dystonia with abnormal striatum (OMIM:618284, 4/4)
- ACTA2: Moyamoya disease (ORPHA:2573, frequent)
- KNL1: microcephaly 4, primary, autosomal recessive (OMIM:604321, 4/4)
- TTI1: neurodevelopmental disorder with microcephaly and movement abnormalities (OMIM:620445, 9/9)
- PCGF2: turnpenny-fry syndrome (OMIM:618371)
- PROKR2: Septo-optic dysplasia spectrum (ORPHA:3157, occasional); Pituitary stalk interruption syndrome (ORPHA:95496, occasional)
- TBC1D24: Myoclonic epilepsy of infancy (ORPHA:86909, occasional); familial infantile myoclonic epilepsy (OMIM:605021, 4/4); DOORS syndrome (OMIM:220500)
- GCLC: Glutamate-cysteine ligase deficiency (ORPHA:33574, occasional)
- WNT7B: Matthew-Wood syndrome (ORPHA:2470, very frequent)
- PDE4D: acrodysostosis 2 with or without hormone resistance (OMIM:614613, 4/4); PDE4D haploinsufficiency syndrome (ORPHA:439822, very frequent); Acrodysostosis (ORPHA:950, very frequent)
- AMER1: Osteopathia striata-cranial sclerosis syndrome (ORPHA:2780, occasional)
- PAX6: Aniridia-cerebellar ataxia-intellectual disability syndrome (ORPHA:1065, very frequent); WAGR syndrome (OMIM:194072, frequent); WAGR syndrome (ORPHA:893, frequent)
- MAST3: developmental and epileptic encephalopathy 108 (OMIM:620115, 11/11)
- RNF213: Moyamoya disease (ORPHA:2573, frequent)
- PCDH19: PCDH19 clustering epilepsy (ORPHA:714652, frequent); developmental and epileptic encephalopathy, 9 (OMIM:300088, frequent)
- POGZ: intellectual disability-microcephaly-strabismus-behavioral abnormalities syndrome (OMIM:616364, 88/91); White-Sutton syndrome (ORPHA:468678, very frequent)
- SPATA7: Leber congenital amaurosis (ORPHA:65, occasional)
- FGFR2: Apert syndrome (ORPHA:87, frequent); Pfeiffer syndrome type 3 (ORPHA:93260, frequent); Pfeiffer syndrome type 2 (ORPHA:93259, frequent); 5 more
- QDPR: Dihydropteridine reductase deficiency (ORPHA:226, very frequent); dihydropteridine reductase deficiency (OMIM:261630)
- ACP5: Spondyloenchondrodysplasia (ORPHA:1855, occasional)
- VRK1: pontocerebellar hypoplasia type 1A (OMIM:607596)
- HNRNPH2: intellectual developmental disorder, X-linked, syndromic, Bain type (OMIM:300986, 6/6)
- ATP6V0A1: neurodevelopmental disorder with epilepsy and brain atrophy (OMIM:619971, 5/5); developmental and epileptic encephalopathy 104 (OMIM:619970, 2/2)
- FHL1: X-linked Emery-Dreifuss muscular dystrophy (ORPHA:98863)
- NDUFA1: mitochondrial complex I deficiency, nuclear type 12 (OMIM:301020, 1/3)
- GRIN1: Early infantile developmental and epileptic encephalopathy (ORPHA:1934, very frequent); neurodevelopmental disorder with or without hyperkinetic movements and seizures, autosomal dominant (OMIM:614254, 2/2)
- AIPL1: Leber congenital amaurosis (ORPHA:65, occasional)
- SNF8: neurodevelopmental disorder plus optic atrophy (OMIM:620784, 4/4)
- CPLX1: Myoclonic epilepsy of infancy (ORPHA:86909, occasional); developmental and epileptic encephalopathy, 63 (OMIM:617976, 3/3)
- WT1: WAGR syndrome (OMIM:194072, frequent); WAGR syndrome (ORPHA:893, frequent)
- PDHA1: pyruvate dehydrogenase E1-alpha deficiency (OMIM:312170, 2/2)
- GPRC5B: Megalencephalic leukoencephalopathy with subcortical cysts (ORPHA:2478, occasional)
- SUZ12: Imagawa-Matsumoto syndrome (OMIM:618786, 7/12); Weaver syndrome (ORPHA:3447, very frequent)
- BICD2: autosomal dominant childhood-onset proximal spinal muscular atrophy with contractures (OMIM:615290, 2/18)
- LMNA: dilated cardiomyopathy-hypergonadotropic hypogonadism syndrome (OMIM:212112, occasional); Autosomal recessive Emery-Dreifuss muscular dystrophy (ORPHA:98855); Autosomal dominant Emery-Dreifuss muscular dystrophy (ORPHA:98853)
- NNT: Familial glucocorticoid deficiency (ORPHA:361, very rare)
- WDR37: neurooculocardiogenitourinary syndrome (OMIM:618652, 4/4)
- SIX3: Septopreoptic holoprosencephaly (ORPHA:280195, frequent); Semilobar holoprosencephaly (ORPHA:220386, frequent); holoprosencephaly 2 (OMIM:157170); 4 more
- RERE: RERE-related neurodevelopmental syndrome (ORPHA:494344, frequent); 1p36 deletion syndrome (ORPHA:1606, very frequent)
- TMEM216: Joubert syndrome 2 (OMIM:608091, 13/13); Joubert syndrome with oculorenal defect (ORPHA:2318, very frequent); Orofaciodigital syndrome type 6 (ORPHA:2754, frequent)
- CENPE (centromere protein E): Seckel syndrome (ORPHA:808, very frequent)
- EMD: X-linked Emery-Dreifuss muscular dystrophy (ORPHA:98863)
- APP: Early-onset autosomal dominant Alzheimer disease (ORPHA:1020, occasional); ABetaL34V amyloidosis (ORPHA:324703, very frequent)
- CHD2: Lennox-Gastaut syndrome (ORPHA:2382, very frequent); Epilepsy with myoclonic-atonic seizures (ORPHA:1942, frequent); developmental and epileptic encephalopathy 94 (OMIM:615369, 6/6)
- COLQ: Synaptic congenital myasthenic syndrome (ORPHA:98915, occasional)
- MTRR: methylcobalamin deficiency type cblE (OMIM:236270); Methylcobalamin deficiency type cblE (ORPHA:2169, frequent)
- ASPM: microcephaly 5, primary, autosomal recessive (OMIM:608716, 24/24)
- UHRF1: ICF syndrome (ORPHA:2268, frequent)
- PAFAH1B1: lissencephaly due to LIS1 mutation (OMIM:607432)
- LONP1 (lon peptidase 1, mitochondrial): CODAS syndrome (OMIM:600373, 6/9)
- RAF1: Noonan syndrome (ORPHA:648, occasional); Noonan syndrome 5 (OMIM:611553, 8/23)
- IBA57: Multiple mitochondrial dysfunctions syndrome type 3 (ORPHA:363424, frequent)
- ALMS1: Leber congenital amaurosis (ORPHA:65, occasional)
- KANK1 (KN motif and ankyrin repeat domains 1): cerebral palsy, spastic quadriplegic, 2 (OMIM:612900)
- AP3B2: Non-specific early-onset epileptic encephalopathy (ORPHA:442835, frequent)
- IGF2: Silver-Russell syndrome due to an imprinting defect of 11p15 (ORPHA:231140, occasional)
- FANCA (FA complementation group A): Fanconi anemia (ORPHA:84, frequent); Fanconi anemia complementation group A (OMIM:227650)
- CACNA1D: aldosterone-producing adenoma with seizures and neurological abnormalities (OMIM:615474, 1/2)
- DHDDS: developmental delay and seizures with or without movement abnormalities (OMIM:617836); Non-specific early-onset epileptic encephalopathy (ORPHA:442835, frequent)
- ARL3: Isolated Joubert syndrome (ORPHA:475, very frequent)
- USP8: Autosomal recessive spastic paraplegia type 59 (ORPHA:401795, occasional)
- DOLK: DK1-CDG (ORPHA:91131, occasional)
- NAA15: intellectual developmental disorder, autosomal dominant 50, with behavioral abnormalities (OMIM:617787, 23/23)
- GCK: Isolated permanent neonatal diabetes mellitus (ORPHA:99885, frequent); hyperinsulinemic hypoglycemia, familial, 3 (OMIM:602485)
- HAX1: Kostmann syndrome (OMIM:610738, 2/2)
- ADGRG1 (adhesion G protein-coupled receptor G1): Bilateral frontoparietal polymicrogyria (ORPHA:101070, very frequent); bilateral frontoparietal polymicrogyria (OMIM:606854, 5/5); Bilateral perisylvian polymicrogyria (ORPHA:98889, frequent); 1 more
- EBP (EBP cholestenol delta-isomerase): MEND syndrome (OMIM:300960); MEND syndrome (ORPHA:401973, frequent)
- ELN: Williams-Beuren syndrome (OMIM:194050, frequent); Williams syndrome (ORPHA:904, very frequent)
- GAMT: guanidinoacetate methyltransferase deficiency (OMIM:612736)
- LSS: Alopecia-intellectual disability syndrome (ORPHA:2850, very frequent); alopecia-intellectual disability syndrome 4 (OMIM:618840, 11/11)
- BBS9: Bardet-Biedl syndrome 9 (OMIM:615986, 2/4); Bardet-Biedl syndrome (ORPHA:110, occasional)
- NGLY1: Alacrimia-choreoathetosis-liver dysfunction syndrome (ORPHA:404454, frequent); congenital disorder of deglycosylation 1 (OMIM:615273, 4/4)
- TMEM106B: leukodystrophy, hypomyelinating, 16 (OMIM:617964, 1/4)
- GHR: Laron syndrome (ORPHA:633, occasional)
- EFHC1: Juvenile myoclonic epilepsy (ORPHA:307)
- TSC1: Tuberous sclerosis complex (ORPHA:805, frequent); tuberous sclerosis 1 (OMIM:191100, 6/27); Focal Cortical Dysplasia of Taylor (OMIM:607341)
- LMBR1 (limb development membrane protein 1): Laurin-Sandrow syndrome (ORPHA:2378, occasional)
- ZBTB7A: macrocephaly, neurodevelopmental delay, lymphoid hyperplasia, and persistent fetal hemoglobin (OMIM:619769, 13/13)
- TAF4: intellectual developmental disorder, autosomal dominant 73 (OMIM:620450, 5/6)
- PTPN11: Noonan syndrome (ORPHA:648, occasional); Noonan syndrome 1 (OMIM:163950, 4/17)
- DVL3: Autosomal dominant Robinow syndrome (ORPHA:3107, occasional)
- GJA1: Oculodentodigital dysplasia (ORPHA:2710, occasional); Erythrokeratodermia variabilis (ORPHA:317, occasional); oculodentodigital dysplasia (OMIM:164200)
- FBP1: Fructose-1,6-bisphosphatase deficiency (ORPHA:348, occasional)
- PTCH2: Gorlin syndrome (ORPHA:377, occasional)
- ACSL4: intellectual developmental disorder, X-linked 63 (OMIM:300387, 4/4)
- TGIF1: Septopreoptic holoprosencephaly (ORPHA:280195, frequent); Semilobar holoprosencephaly (ORPHA:220386, frequent); Microform holoprosencephaly (ORPHA:280200, frequent); 3 more
- SCAPER: intellectual developmental disorder and retinitis pigmentosa; IDDRP (OMIM:618195, 4/4); Bardet-Biedl syndrome (ORPHA:110, occasional)
- NIPA1: 15q11.2 microdeletion syndrome (ORPHA:261183, frequent)
- GAS1: Septopreoptic holoprosencephaly (ORPHA:280195, frequent); Semilobar holoprosencephaly (ORPHA:220386, frequent); Microform holoprosencephaly (ORPHA:280200, frequent); 3 more
- DLG3: intellectual developmental disorder, X-linked 90 (OMIM:300850, 18/18)
- MT-TS1: mitochondrial complex IV deficiency, nuclear type 1 (OMIM:220110)
- AP5Z1 (adaptor related protein complex 5 subunit zeta 1): Autosomal recessive spastic paraplegia type 48 (ORPHA:306511, frequent); hereditary spastic paraplegia 48 (OMIM:613647)
- PIEZO2: Marden-Walker syndrome (OMIM:248700, 1/1); Marden-Walker syndrome (ORPHA:2461, very frequent)
- CSNK2A1: Okur-Chung neurodevelopmental syndrome (OMIM:617062, 4/5)
- PPP2R1A: Houge-Janssens syndrome 2 (OMIM:616362, 3/3); Houge-Janssens syndrome type 2 (ORPHA:457284, very frequent)
- ZBTB18: Distal deletion 1q syndrome (ORPHA:36367, very frequent); intellectual developmental disorder, autosomal dominant 22 (OMIM:612337)
- PHOX2A: Congenital fibrosis of extraocular muscles (ORPHA:45358, occasional)
- TNIK: intellectual developmental disorder, autosomal recessive 54 (OMIM:617028, 4/4)
- CERT1: intellectual disability, autosomal dominant 34 (OMIM:616351, 3/3)
- TRAPPC11: autosomal recessive limb-girdle muscular dystrophy type R18 (OMIM:615356, 6/8); Triple A syndrome (ORPHA:869, occasional); Intellectual disability-hyperkinetic movement-truncal ataxia syndrome (ORPHA:369847, frequent)
- IFIH1 (interferon induced with helicase C domain 1): Aicardi-Goutieres syndrome 7 (OMIM:615846)
- MTFMT: nuclear type mitochondrial complex I deficiency 27 (OMIM:618248, 1/2)
- NDC1: neurodevelopmental disorder with achalasia, polyneuropathy, and alacrima (OMIM:621328, 1/3)
- BCR (BCR activator of RhoGEF and GTPase): Distal 22q11.2 microdeletion syndrome (ORPHA:261330, very frequent)
- LRAT: Leber congenital amaurosis (ORPHA:65, occasional)
- MOCS1: sulfite oxidase deficiency due to molybdenum cofactor deficiency type A (OMIM:252150)
- ALG9: ALG9-congenital disorder of glycosylation (OMIM:608776); ALG9-CDG (ORPHA:79328, very frequent)
- TONSL: spondyloepimetaphyseal dysplasia, sponastrime type (OMIM:271510, 12/20)
- D2HGDH: D-2-hydroxyglutaric aciduria 1 (OMIM:600721)
- HDAC6: X-linked dominant chondrodysplasia, Chassaing-Lacombe type (OMIM:300863, occasional)
- GNPAT: rhizomelic chondrodysplasia punctata type 2 (OMIM:222765)
- ALDH3A2: Sjögren-Larsson syndrome (ORPHA:816, very frequent); Sjogren-Larsson syndrome (OMIM:270200, 3/3)
- VPS53: pontocerebellar hypoplasia type 2E (OMIM:615851, 10/10)
- FANCM: Fanconi anemia (ORPHA:84, frequent)
- FUT8: congenital disorder of glycosylation with defective fucosylation 1 (OMIM:618005, 3/3)
- CABP4 (calcium binding protein 4): Leber congenital amaurosis (ORPHA:65, occasional)
- CDT1: Ear-patella-short stature syndrome (ORPHA:2554, occasional)
- KIF11: Microcephaly-chorioretinopathy-lymphedema syndrome (ORPHA:2526, frequent)
- ADCY3: body mass index quantitative trait locus 19 (OMIM:617885, 2/4)
- ZNF711: intellectual developmental disorder, X-linked 97 (OMIM:300803, 11/11)
- PUM1: neurodevelopmental disorder with motor abnormalities, seizures, and facial dysmorphism (OMIM:620719, 5/5)
- CPS1: carbamoyl phosphate synthetase I deficiency disease (OMIM:237300)
- CHD3: Snijders Blok-Campeau syndrome (OMIM:618205, 35/35)
- EXTL3: immunoskeletal dysplasia with neurodevelopmental abnormalities (OMIM:617425, 3/6); Skeletal dysplasia-T-cell immunodeficiency-developmental delay syndrome (ORPHA:508533, frequent)
- ASL: Argininosuccinic aciduria (ORPHA:23, frequent); argininosuccinic aciduria (OMIM:207900)
- GRM1: Autosomal recessive congenital cerebellar ataxia due to MGLUR1 deficiency (ORPHA:324262, very frequent); autosomal recessive spinocerebellar ataxia 13 (OMIM:614831, 10/10)
- WASHC5: 3C syndrome (ORPHA:7, very frequent)
- CHD6: Hallermann-Streiff syndrome (ORPHA:2108, occasional)
- TSHZ3 (teashirt zinc finger homeobox 3): 19q13.11 microdeletion syndrome (ORPHA:217346, very frequent)
- VARS1: neurodevelopmental disorder with microcephaly, seizures, and cortical atrophy (OMIM:617802, 2/2)
- OTC: ornithine carbamoyltransferase deficiency (OMIM:311250)
- CACNB4 (calcium voltage-gated channel auxiliary subunit beta 4): Juvenile myoclonic epilepsy (ORPHA:307)
- LAS1L: Wilson-Turner syndrome (OMIM:309585, 14/14); Wilson-Turner syndrome (ORPHA:3459, very frequent)
- BRCA1: Fanconi anemia (ORPHA:84, frequent); Fanconi anemia, complementation group S (OMIM:617883)
- CRPPA: Congenital muscular dystrophy without intellectual disability (ORPHA:370980); Walker-Warburg syndrome (ORPHA:899, very frequent)
- DISP1: Septopreoptic holoprosencephaly (ORPHA:280195, frequent); Semilobar holoprosencephaly (ORPHA:220386, frequent); Microform holoprosencephaly (ORPHA:280200, frequent); 3 more
- CAMTA1 (calmodulin binding transcription activator 1): cerebellar dysfunction with variable cognitive and behavioral abnormalities (OMIM:614756, 2/3)
- LGI1: Epilepsy with auditory features (ORPHA:101046); Early infantile developmental and epileptic encephalopathy (ORPHA:1934, very frequent)
- CHD8: 14q11.2 microduplication syndrome (ORPHA:261229, frequent); intellectual developmental disorder with autism and macrocephaly (OMIM:615032, 3/3)
- GNAS: Pseudohypoparathyroidism type 1A (ORPHA:79443, frequent); Pseudohypoparathyroidism type 1C (ORPHA:79444, frequent); Pseudopseudohypoparathyroidism (ORPHA:79445, occasional); 3 more
- ATP6V1B2: Zimmermann-Laband syndrome 2 (OMIM:616455, 2/2); Autosomal dominant deafness-onychodystrophy syndrome (ORPHA:79499, occasional); Zimmermann-Laband syndrome (ORPHA:3473, frequent)
- GPC3: Simpson-Golabi-Behmel syndrome (ORPHA:373, occasional)
- PHACTR1: developmental and epileptic encephalopathy, 70 (OMIM:618298, 2/2)
- STARD7: epilepsy, familial adult myoclonic, 2 (OMIM:607876, 9/193)
- SOX3: Septo-optic dysplasia spectrum (ORPHA:3157, occasional); X-linked intellectual disability with isolated growth hormone deficiency (ORPHA:67045, very frequent)
- RB1 (RB transcriptional corepressor 1): Monosomy 13q14 syndrome (ORPHA:1587, very frequent)
- SUFU: Gorlin syndrome (ORPHA:377, occasional); Microform holoprosencephaly (ORPHA:280200, frequent); Isolated Joubert syndrome (ORPHA:475, very frequent)
- NIPBL: Cornelia de Lange syndrome 1 (OMIM:122470, 34/40); Cornelia de Lange syndrome (ORPHA:199, very frequent)
- AGGF1: Capillary-lymphatic-venous malformation with segmental distribution (ORPHA:90308, occasional)
- CHRNA4: autosomal dominant nocturnal frontal lobe epilepsy 1 (OMIM:600513, occasional)
- ERCC1: Cockayne syndrome type 2 (ORPHA:90322, very frequent)
- CACNA1B (calcium voltage-gated channel subunit alpha1 B): Non-specific early-onset epileptic encephalopathy (ORPHA:442835, frequent)
- USP9X: intellectual developmental disorder, X-linked 99 (OMIM:300919, 5/5); intellectual developmental disorder, X-linked 99, syndromic, female-restricted (OMIM:300968)
- UGT1A1: Crigler-Najjar syndrome type 1 (ORPHA:79234, occasional)
- ZNF148: global developmental delay, absent or hypoplastic corpus callosum, and dysmorphic facies (OMIM:617260)
- SKI: Shprintzen-Goldberg syndrome (ORPHA:2462, very frequent); 1p36 deletion syndrome (ORPHA:1606, very frequent); Shprintzen-Goldberg syndrome (OMIM:182212)
